Gene set: GOBP_REGULATION_OF_HORMONE_LEVELS
Species: Homo sapiens
Database: MSigDB 2026.2.Hs, GO biological process
Description: regulation of hormone levels
Exact source: GO:0010817

Members (501):
AACS, AANAT, ABAT, ABCA12, ABCC8, ACE, ACE2, ACSL4, ADAM10, ADCY5, ADCY8, ADCYAP1, ADH1A, ADH1B, ADH1C, ADH4, ADH6, ADH7, ADM, ADORA1, ADRA2A, ADRA2C, AGT, AGTR1, AIMP1,
AKR1B1, AKR1B10, AKR1B15, AKR1C1, AKR1C2, AKR1C3, AKR1C4, AKR1C8, AKR1D1, ALDH1A1, ALDH1A2, ALDH1A3, ALDH8A1, ALDOA, ALOX5, ANPEP, ANXA1, AOX1, ARNT, ARRB1, ASMT, ATP6AP2, AVP, AWAT2, BACE2,
BAD, BAIAP3, BCHE, BCO1, BCO2, BLK, BMAL1, BMP2, BMP5, BMP6, BMP8A, BRSK2, BTK, C1QTNF1, C1QTNF3, C2CD2L, CACNA1H, CACNA2D1, CACNG4, CAMK2G, CAMP, CAPN10, CARTPT, CASR, CCKAR,
CCL5, CCN3, CD38, CDK16, CEL, CELA2A, CES1, CES2, CGA, CHD7, CHGA, CHST10, CHST8, CHST9, CLCN2, CLOCK, CLTRN, CMA1, CORIN, CPA3, CPA4, CPLX1, CPLX3, CPQ, CPT1A,
CRH, CRHBP, CRHR1, CRHR2, CRY1, CRY2, CRYM, CTSB, CTSG, CTSK, CTSL, CTSZ, CYB5R4, CYP11A1, CYP11B1, CYP11B2, CYP17A1, CYP19A1, CYP1A1, CYP1A2, CYP1B1, CYP21A2, CYP26A1, CYP26B1, CYP26C1,
CYP27C1, CYP2C18, CYP2C8, CYP2C9, CYP2D6, CYP2S1, CYP2W1, CYP3A4, CYP3A5, CYP3A7, CYP46A1, DAB2, DGAT1, DGAT2, DGKQ, DHRS11, DHRS2, DHRS3, DHRS4, DHRS7, DHRS9, DIO1, DIO2, DIO3, DKK3,
DOC2B, DPP4, DRD2, DUOX1, DUOX2, DUOXA1, DUOXA2, DYNLL1, ECE1, ECE2, ECRG4, EDN1, EDN3, EDNRB, EFNA5, EGR1, EIPR1, ENPEP, ENSA, EPHA5, ERO1B, EXOC3L1, FAM3B, FAM3D, FDX1,
FFAR1, FFAR2, FFAR3, FFAR4, FGA, FGB, FGF23, FGG, FOXA2, FOXD1, FOXE1, FOXO1, FSHB, FSHR, FURIN, G6PC2, GABBR1, GAL, GALR1, GATA3, GCG, GCK, GDF9, GHR, GHRH,
GHRHR, GHRL, GHSR, GIP, GIPR, GJA1, GLUD1, GNAI1, GNAO1, GNAQ, GNAS, GNAZ, GNB3, GNRHR, GPER1, GPLD1, GPRC6A, GRP, H6PD, HADH, HCAR2, HFE, HIF1A, HLA-DRB1, HNF1A,
HNF1B, HNF4A, HPN, HSD17B1, HSD17B10, HSD17B11, HSD17B12, HSD17B2, HSD17B3, HSD17B4, HSD17B6, HSD17B7, HSD17B8, HSD3B1, HSD3B2, HTR1A, HTR2C, IDE, IFNG, IL10, IL10RA, IL11, IL1B, IL6, IL6R,
IL6ST, ILDR1, INHA, INHBA, INHBB, INS, IRS1, IRS2, ISL1, ITSN1, IYD, JAGN1, JAK2, KCNA5, KCNB1, KCNJ11, KCNK16, KCNK9, KCNQ1, KISS1, KISS1R, KLF7, KLK6, LEP, LHB,
LIF, LIPE, LRAT, LRRC8A, LYN, MAFA, MBOAT4, MC2R, MCU, MED1, MEP1A, MIDN, MLXIPL, MME, MOGAT3, MRGPRE, MTNR1B, MYB, MYRIP, NADK, NEUROD1, NIBAN2, NKX3-1, NKX6-1, NLGN2,
NMB, NMU, NNAT, NOS2, NPFF, NPVF, NR0B2, NR1D1, NR1H4, NR5A2, OPRK1, OSBP, OSM, OXCT1, OXT, P2RY1, P4HB, PAPSS2, PARK7, PASK, PAX8, PCK2, PCSK1, PCSK1N, PCSK2,
PCSK4, PCSK5, PCSK6, PCSK7, PDE8B, PDX1, PER2, PICK1, PIM3, PLA2G3, PLA2G6, PLA2G7, PLB1, PNLIP, PNPLA2, PNPLA4, POMC, POR, PPARD, PPARG, PPP3CB, PRCP, PREP, PRKACA, PRKACB,
PRKACG, PRKCA, PRKCD, PRKCE, PRKD1, PRKN, PRMT3, PSMD9, PTPRN, PTPRN2, RAB11B, RAB11FIP1, RAB11FIP2, RAB11FIP3, RAB11FIP5, RAB1A, RAB3A, RAB8B, RAC1, RAPGEF3, RAPGEF4, RASL10B, RBP1, RBP4, RDH10,
RDH11, RDH12, RDH13, RDH14, RDH16, RDH5, RDH8, REN, REST, RETN, RETSAT, RFX3, RFX6, RIMS2, RPE65, RPH3AL, SCG5, SCP2, SCPEP1, SCT, SDR16C5, SDR9C7, SELENOT, SERPINA7, SHH,
SIN3A, SIRT3, SIRT4, SIRT6, SLC16A1, SLC16A10, SLC16A2, SLC17A4, SLC18A2, SLC22A9, SLC25A22, SLC26A7, SLC2A2, SLC30A5, SLC30A8, SLC39A14, SLC3A2, SLC5A5, SLC7A5, SLC7A8, SLC8B1, SLC9B2, SLCO1B1, SLCO1C1, SLCO4A1,
SNAP23, SNAP25, SNAPIN, SNX19, SNX4, SOX11, SOX4, SOX8, SPP1, SRD5A1, SRD5A2, SRD5A3, SRI, SRRM3, SSTR5, STAR, STC2, STUB1, STX1A, STX4, STXBP4, SULT1A1, SULT1A3, SULT1A4, SULT1B1,
SULT1E1, SULT2A1, SYBU, SYT7, TAC1, TACR1, TACR2, TACR3, TARDBP, TBX3, TCF7L2, TFAP2B, TFR2, TG, TM7SF3, TNF, TNFSF11, TOR2A, TPO, TRPA1, TRPM4, TRPM5, TSPO, TUBB1, TUNAR,
UCN, UCN3, UCP2, UGT1A1, UGT1A10, UGT1A3, UGT1A4, UGT1A5, UGT1A6, UGT1A7, UGT1A8, UGT1A9, UGT2B11, UGT2B15, UGT2B17, UGT2B28, UGT2B4, UGT2B7, UQCC2, VAMP7, VAMP8, VIP, WNK4, WNT4, YIPF5,
ZBED6
